F-box domain
Saccharomyces cerevisiae, YeastEnrichr library InterPro Domains 2019

Set type: genes whose proteins contain a domain or belong to a family

Genes (10):
CDC4, DAS1, DIA2, ELA1, GRR1, MDM30, MET30, MFB1, SKP2, UFO1
